NR2E3 (nuclear receptor subfamily 2 group E member 3)
Homo sapiens, ChEA3 tissue library, cervix

Content: genes co-expressed with the factor in samples of this tissue

Co-expressed genes (300):
BLID, RP11-686G8.1, RPS3AP34, KIF28P, ENPP7P1, ADAM20P1, AC130709.1, SSPOP, PRSS51, TAS2R12P, HSFY2, INHCAP, TTC36, GOLGA8M, AC016582.2, RP11-481L19.2, PFN1P8, RFLNA, HMGN2P38, GPR79P, PAH, PLGLB2, CEACAM20, RP11-404P21.9, RP11-613H2.1,
AC007875.2, CTD-2104P17.1, PGAM2, RSU1P3, RP11-574E24.3, REG3A, RP11-403I13.9, RP11-382B18.5, CADM3, AC005779.2, PRSS2, PNOC, RP11-741G21.1, CTD-2285G11.1, STAB2, MGAM2, OR5BT1P, TRGV1, ACSM5P1, RP11-98L12.2, LDC1P, ANTXRLP1, IGKJ2, RNF186, AC131097.4,
H3P4, OR52V1P, RP11-141C7.2, ZNF727, RP11-15B24.3, MRPL42P4, MUC22, RP11-508N22.9, UGT2A3, PFN1P4, NUS1P2, PTP4A1P6, IGKJ1, MRPL35P3, RP11-65B7.2, RP5-937E21.8, FXYD6-FXYD2, RP11-166N6.3, RP11-433C9.3, FAM3D, SIGLEC6, UBE2Q2P6, TRBV27, AC023908.1, AC004381.8,
DEFB109B, ACR, SPDYE18, RBBP4P2, RP11-402G3.5, CTC-250P20.2, BMS1P21, MYCN, RP11-885B4.2, ZNF705A, RP1-131F15.2, IDSP1, CTD-2547E10.6, CSPG4P5, DEFB109A, CYP4F24P, RP11-369J21.13, HCG22, PPP1R2P2, PFN1P3, AC055876.1, GS1-259H13.13, AC096579.13, UBE2Q2P11, SAA2-SAA4,
LINC02572, AF011889.5, ADAD2, DEFB109D, GPAA1P1, OR2A1, H3-7, RP11-481L19.3, RAB44, OR7E101P, PARP4P3, RP11-206L10.8, RP11-236F9.2, KRTDAP, RP11-96C23.11, RP11-522B15.6, SHISA6, CCDC196, RP11-182J1.14, MS4A15, TMEM238L, DLGAP2, FAM238A, CRNN, ACSM5,
TUBA3D, CLDN34, AL365273.1, GUCY2C, RP11-303G3.6, HMGN2P15, PFN1P10, RP11-1036E20.7, BP-2171C21.2, NRXN1, CFAP99, ACSM1, RP11-113C12.4, TDH, RP11-231C14.6, HMGN2P35, RPSAP41, RP11-73B2.6, NTF3, PGBD4P3, RP11-343C2.7, OR5BK1P, ANKFN1, CCDC179, CRHBP,
SYT14P1, CDR1, IGKJ4, DSG1, PFN1P6, RP11-690I21.3, RP13-210D15.4, LAMP5, NKX6-2, FXYD2, GRIFIN, ADH1C, GCSHP3, MYBPC1, RP11-505K9.4, FAM90A2P, ANKRD62P1, RAB40AL, UBE2Q2P16, RP11-23J9.7, SIGLEC17P, RP11-119J18.1, PLAC9, PDE4DIPP4, AC090958.5,
RP11-123K3.4, CALCB, RP4-809F18.1, PPP1R2P1, CTD-2313N18.7, CDX1, KRT1, ANKRD20A17P, TM4SF18, RNY4P13, SMIM10L2A, PRAC2, CFAP47, KRT18P60, GLUD1P2, LRCOL1, RP11-403I13.4, DPYS, MIPEPP3, TRGV2, RFX4, TBC1D26, AC144568.4, TSPEAR, NKAPP1,
GLUD1P6, RP11-844P9.2, RP11-472I20.5, RP11-848G14.2, PKHD1L1, CTD-2666L21.1, RP11-301M17.1, RP11-403P17.5, CYP4F25P, TRIM26BP, IFITM4P, RP11-100G15.10, RTL1, PDZK1P1, PPP1R2B, MUC3A, AKAP17BP, FAM86FP, ADH1A, TSSK1B, CYP2G1P, RP13-33H18.1, RP11-266K4.1, RP11-495P10.10, ACOT6,
KCNK4, SPINK7, FAM90A12, ACSM4, HMGB1P35, RPL13P6, YWHAEP7, SNX18P26, RP11-74M13.5, IGHE, INSL6, LINC02881, KRTAP5-2, RP11-340E6.1, OR5AH1P, FAM187B2P, WEE2, RPL23AP51, RP13-210D15.9, UGT2B7, ITLN2, CH17-385C13.2, SRD5A2, RP11-307N16.6, RP11-84A14.6,
XKR7, MUCL3, SCGB2A2, RP11-81A22.5, RP11-1223D19.1, ERICH6, RP11-506K19.1, FMO2, RP11-144C15.1, TMEM191B, MTTP, FIGNL2, OR52H2P, FAM91A3P, SFTA2, FOXD3, ABCB1, ENO4, AC213203.1, AC009120.3, ENPP7P2, FAM90A1, ZNF729, LCE3D, TEX26,
FEZF2, FOXS1, RP11-402G3.3, GPR146, TMC3, ADAMTS19, CAPN3, MBL3P, RP11-211N8.3, RP1-172N19.1, ADAM20, AP002884.2, RP11-294C11.9, RP11-262H14.11, CA3, RP3-465N24.5, SMURF2P1, SLC25A18, HMGN2P27, SLC6A21P, RP11-672F9.1, ALDH3B2, BMS1P7, VPS11, GXYLT1P4
